# RNF2 (ring finger protein 2) (part 3 of 5)

Organism: Homo sapiens
Source: TFLink, small- and large-scale evidence

Targets, continued:
C20orf96, ECPAS, MOCS2, ZNF436, SMAD9, MTUS1, MRPL30, ACOX1, HYPK, H2AC21, ILRUN, CGREF1, MS4A3, RAP2A, CHP2, SUDS3, CAPN3, XRCC3, FYN, CFAP221, KCNH3, H2BC17, TRMO, ZMYND10, PIP5KL1,
BARHL2, SLC25A27, RPL36AL, STOML1, DCAF6, ALDH9A1, ANKRD9, NEK6, NPL, SNRNP27, TOR1A, TPST1, CCDC142, PLGRKT, EIF2AK3, NDUFA1, REEP6, TMCO5A, DVL3, LMAN1, MS4A1, MRPS33, LRIG1, ZNF501, DCAF11,
MVB12B, AASDHPPT, IL33R, UBA7, ARL8B, PRADC1, PACS2, DNAJB14, THBS3, IBA57, ADAMTS7, HEMGN, FAAH, ALKBH1, TMCC2, DUSP5, VAMP1, RSBN1L, TTL, PLK4, UBE2N, AMD1, ARG2, TMEM269, SOCS4,
SLC13A5, TGIF2-RAB5IF, HSPH1, ERMN, PDHX, ASF1B, LHX4, HADHA, DNAJC9, NBPF14, AIFM2, EN2, MRPS2, ARGLU1, CRIP3, NCKAP1, SPTAN1, ENC1, GTF2E1, FJX1, ERVK3-1, CRB2, CCDC77, EBI3, ZNF45,
ANAPC1, FBXO2, MRPS15, PAF1, DOCK4, GABRE, AK2, KBTBD12, PDCD4, METTL25B, GNAI3, MICU1, USP6, CD19, NAT1, UBE2H, BMPR2, FXYD2, C11orf52, PON3, AK3, CCNL1, ARNT, CDKN1B, SLC4A10,
TNFRSF1B, TMEM167A, RTN4R, USP15, SOHLH2, PEAK1, TFPI2, TOM1L1, CERKL, RIN3, ATXN7L3, PEX5, ZFAND6, RNF31, AP1S2, MTMR10, ERICH1, COL4A2, LYPD5, SCGB1D1, ACKR3, ANKS3, DCTN6, UQCRB, TRAV25,
TPM1, SLC22A2, TRIM45, LUC7L2, CBLN4, TEX38, FOSB, FAAP100, SEMG2, CALHM6, TXNDC16, EMD, CFAP65, RILPL2, OGG1, PPFIBP2, SLC52A2, LRPPRC, WDR90, SF3B6, RORA, STX5, HAUS2, SEMA6A, LY6E,
ZNF354C, TCIRG1, MPL, EDDM3A, YPEL5, COMMD4, RRS1, RPL30, TAFA4, MTDH, PPEF1, MAPK9, STX11, ANKRD40CL, SMYD4, ZNF714, CLEC16A, RNF207, VAC14, ARHGEF37, RAVER1, TLE2, SCHIP1, DONSON, OAS3,
SNTA1, AQP4, USP45, DLX4, TTI2, ATXN7L1, EAF1, TMEM200A, NMT2, BZW2, KREMEN2, ELAPOR2, PLA2G4F, NAPG, FNDC10, CCDC38, GPR180, GOLGA1, MRPS34, ARHGAP21, AGPAT5, STAT5B, TGFB1I1, ZFP91, IFT46,
PTPRG, TIMM29, SLC26A2, ITPR3, TEX264, POLE, ATP5MK, CYRIB, ZBED3, ZNF562, GPAA1, KLHDC8A, ECHDC1, SLC4A2, ITGB1, ZNF697, SNTG1, ANAPC15, KRT79, ITIH4, HSPBAP1, TRAM2, TTC8, TMEM250, NGF,
ID3, TCHP, NDFIP2, FTSJ1, EIF1AD, CIMAP1B, SLC25A38, CLEC7A, NDUFB6, GABRA6, ANKRD54, HGSNAT, TMEM258, TRBV7-1, BLM, UPK2, COXFA4L3, MRPL44, ZDHHC5, RLIG1, NIPAL3, PIGBOS1, SLC3A2, BRCC3, MREG,
FUS, ZC3H10, LYPLA2, OLFML3, DNAJC21, STIM2, TNFRSF11B, SCARA5, MRPL50, WNT11, PLEKHF2, KIF22, AKT1S1, SNX29, NEXN, SLC35F5, TM4SF20, MGLL, PFKL, POLR1C, SOCS1, SAP130, DHPS, PCDHAC1, WDCP,
ARID4B, TKTL1, RAG1, ACTR3, CFL2, TREX1, FMO4, GALNT3, SLC37A1, NUTM1, ZFAND1, ANGEL2, SH2D5, SLC16A2, RNF181, CPSF1, MRPL18, NABP2, SPMIP4, BBOX1, PHC2, DNASE1, MRPL15, CYP2J2, AP1S1,
LYPD6B, AMBRA1, ZSCAN9, KCNJ5, C5orf47, GRIK2, CRIP1, EPHX1, ISCA2, ZNF324B, PGAP2, EXOSC8, TBXA2R, CHRAC1, SRSF9, UBL7, ARMH4, ETNK1, MT1A, BPNT2, PPP1R14A, C20orf141, TTC5, CCNG2, MYNN,
MNX1, GPC2, KRTAP6-2, EGR4, GJB2, TMC3, PSD, ZKSCAN4, LIMD1, SPATA6L, CHCHD1, LOC441493, ADAD2, PLK5, TYMP, CCDC183, SEPTIN11, SLC9B2, PFKFB1, DNAJC25-GNG10, CDK18, HGD, IER5, SHH, ODF2,
PXYLP1, ALG2, HTR3A, STK11, FRK, PSPH, SLC35F3, PRND, ENTREP3, PAPSS1, VGLL3, CNOT10, HSDL2, CATSPERG, CREBRF, AEBP2, CNP, TRAF3, EXO1, ALDOA, HES1, LRP2BP, DNAAF11, ANTXR1, PDS5B,
ITPRIPL2, CNIH3, WDR7, CSRP1, SELENOF, TRAJ40, SOX12, FN3KRP, CTNND2, IL1RAP, RPS27L, DRC4, ALDH16A1, TMPRSS11F, CD8A, PRDM11, SIMC1, SOAT1, SART1, HAUS4, ZNF701, ZNF275, B3GNT2, GLYR1, ELMOD2,
XPO7, AJUBA, CPOX, EFR3A, MKRN1, LCN10, MANSC1, BCL9, ORMDL2, NOS2, FAM120C, ZNF511, DDHD1, ADAR, PAQR4, FIBCD1, KIF18A, CASK, TCOF1, KCNH4, TRIP4, ATXN1L, CMTM8, PLAGL2, ASF1A,
FADS6, KMT2B, DRGX, FOXD4L4, BNIP2, LMLN, HOXD8, H6PD, SAXO4, NTMT1, SLC30A4, PRSS50, ARL16, NOP53, CLPSL1, H2AC12, COQ4, PPP1R9A, TRBV12-4, USP20, AKR7A2, UCK2, BMS1, TNNT1, SMIM13,
MAOA, CNNM2, E2F1, HSF1, C1GALT1, PCMTD1, PAXX, RAF1, DCAF17, APH1B, FBXO6, PPEF2, LEKR1, GSTM4, ACAD8, SMARCD3, POU2AF1, CDCA2, XPNPEP1, UAP1L1, IFRD2, OR2V1, NIPSNAP2, TMEM94, PCDHB3,
ADGRA2, DHCR24, SPRY1, ARID4A, CMTM1, PLCD4, CES5A, TTYH1, BMAL2, NPEPL1, JUP, FANCA, GUCY1B1, EMC4, COL2A1, FKBP14, ELP4, EYA3, YBEY, SCARA3, RNF214, PTPN21, ABCA4, ACER3, PRKCH,
TRIM67, SFN, RIC8B, ZFR, KLF9, PSD3, STAB1, PDGFRA, TGM4, SLC71A3P, MLH1, PPARA, ZC3HAV1L, CLGN, SRSF7, PRKX, KIF12, NKTR, NUDT9, NRIP1, CHM, PUM3, ADAMTS10, MUC12, RPIA,
MAK16, NDOR1, COX6B1, UBE2C, MBLAC1, G3BP2, SCRN1, TUT7, C10orf71, NDC80, FLNA, OSR1, TSPAN18, BTBD2, FMN2, NCOA2, ZBTB32, GPR146, STKLD1, ABHD3, TBX2, MOSMO, ZNF799, H2BW2, SLC48A1,
FOXM1, HSPA5, NCAM2, ELOVL7, HHATL, YWHAQ, COXFA4, CORO2B, SMC4, MAPK15, MB21D2, ADD2, MED30, SEMA4F, NUP205, ANKRD60, MROH2B, ABHD12B, GLYATL1, C14orf93, PTPRF, ARL10, LRRIQ1, TMC8, PSMD13,
DCK, LRRC26, ZRSR2, SPARC, ITIH6, PRR7, UBE2Q2, PNKP, SYT1, ITGA2, MRPS23, MOXD1, ADARB2, TAPBPL, LATS2, ENDOV, CCDC85A, MAP1S, UPF1, PGAP4, INTS5, FNTB, EIF3J, CNOT6L, SLC9A3,
GJA5, TMEM105, ACKR1, BANF1, TESK1, TNRC6B, GINS4, PSCA, WDR93, TCEAL7, GSE1, MYBBP1A, NOL9, SIX1, MCMDC2, RASSF8, UBE2Z, NIPA2, ZNF442, ARID2, PFN4, FSTL3, CSF1, MACROD1, TAF15,
ZNF710, SMCHD1, PTPN12, COL4A3, ODC1, RHBDD3, YIF1B, CTPS2, DYNLT3, SNRPA, LGALS3BP, CCNB2, ERVMER34-1, EPS8L1, RGPD8, SLC5A3, PAICS, NECTIN4, SLC26A11, GLRA1, ZNF445, HDAC6, C22orf46P, PRDM6, LRRC4B,
PITPNA, FAM3B, NAE1, ADAM19, SLC12A5, RAB36, CLSTN1, AMPD1, DPH2, LAMP1, ZDHHC24, FAM111B, ROR2, MYO1F, FADS2, RBP1, MAP3K15, SYMPK, GNB4, RASGRF2, TRAJ49, TSPAN5, GIMAP1, UBE2D4, PREX1,
TMEM138, CFAP54, ANKRD22, CGB2, CHI3L1, FYRD1, STK24, NRN1, AKAP5, SLC22A14, INTS15, SMPDL3B, SPG21, RSAD2, GTF2A1, FBXO31, ADAM30, PSMG4, UBAP1, RASGRP4, RBM6, NREP, THAP8, MEGF10, TRIM62,
MED13L, DUSP21, ECE2, SASH1, GLB1L, CCZ1B, COPA, APEH, FREM1, PCDHA5, USP34, NPFF, P3H2, YRDC, VSIR, RNF146, GABPA, RPAP2, TCF7, ATAD2B, TTC19, ANKIB1, FAM187A, MAPK6, PRR11,
SLC39A4, SLC35D1, CPA1, PTMA, DEXI, PRXL2A, PDIA3, TARS3, NPRL3, AMOTL1, TMEM120A, DGLUCY, THYN1, LRRC25, SLC35E2B, FBLN2, DSG1, PLIN1, IL7R, GRAMD1B, SSC5D, GOPC, NEDD8, FZD9, SSU72,
SSPN, SNAI3, ISCU, TALDO1, DPP7, CDH7, PDE7B, PRKCA, NCCRP1, VPS36, BPI, GDI2, RBL1, TUBGCP4, ZNF324, LEMD3, NTRK3, ATP6V0D1, RBP4, SLC2A13, GATA3, SPNS1, VWA5B2, SLC66A1, RPS13,
RNF180, SPIN2A, WNT9B, CDC42EP5, PPTC7, SDC4, PANK2, BRD3OS, CEP57L1, VPS11, GEM, ZNF540, MYOF, LCE1F, RPP30, SYNE3, ZNF32, SPTLC1, KLF10, DNAJC3, PTPRS, PEX12, DLG4, L3HYPDH, COPS2,
PIP4P1, INPP5F, TBC1D10B, MAPDA, SELENOH, GFM1, C2CD5, FUCA1, P2RY2, CDNF, MAPK10, NPB, UBA2, SMS, STOX1, SLC2A4, MINAR1, PPP2R5A, CCDC74A, MEIS2, REC8, RERG, SLC4A7, MAPK12, TECPR1,
SPON2, TSC22D3, C19orf81, ANKRD37, RPGRIP1L, DRC2, ANO7, METTL2A, PIGU, BCL10, ZNF774, ARL6IP4, FAM149B1, TCL1B, ADAMTS1, HORMAD1, RELN, ELOVL4, MAD1L1, TUBB2B, SPIN3, SAP25, ADAM17, THRAP3, TRMT2A,
PPP6R2, RITA1, DHRS1, OXNAD1, FBXL20, CYP4F3, SCUBE2, COX15, USF3, SFXN4, SPATS2L, SESN2, FOXJ2, KNTC1, ZNF599, DVL1, ALKBH3, GHITM, MRPL17, RPL7A, ARPP21, IZUMO2, ICAM3, TAGLN2, PYCR2,
PFDN2, PRTN3, SS18L1, SANBR, FGFR2, TFCP2, ARF4, AKAP9, AKR1E2, SETX, CCDC12, RPP21, PPIH, TCTN2, PODXL, RNF213, INHBA, C1orf198, ALG11, NUDT22, CNTN4, CACNG8, FZD1, UFC1, FTH1,
PURG, DOK1, NXF1, SYS1, HOXC9, R3HDM4, TMEM70, IQGAP3, CNTN6, PATJ, BRCA1, PRMT2IP, VPS25, ENTPD6, TMEM178B, CABLES2, MFSD2A, CNTFR, NPHP3, KATNA1, LPAR3, RIMKLB, ZXDC, UBTD1, GPR162,
UNC5D, ACP2, AP1G1, ANO1, C19orf38, SUMF1, TARBP2, TSSK6, ZNF169, GPAT4, IGLV3-12, TMEM117, TRIM37, SCTR, HIBCH, MT-ND6, GSDMC, STRBP, ORC1, SPHK2, ZNF491, HID1, BCL7A, YIPF6, PIK3CD,
TIMM8A, GPATCH1, TAFA2, SRRM1, NUTF2, EML3, BLOC1S5-TXNDC5, SLC39A3, ADAMTS20, PLEKHG4B, PDE9A, MCM9, INPP4A, GADD45B, AKAP12, DNAH2, SESN3, PECR, MRFAP1, HIVEP2, MAPK8, RANBP2, CETN1, ANKRD16, QTGAL,
BMP4, EFEMP1, ETV1, NRDC, DHRS7B, LILRA2, EMP2, SLCO3A1, MAP4, SP9, DDHD2, PRIMPOL, COL19A1, ICE1, SOS1, SMIM12, RCAN3, HELZ, ARL1, ADAMTS13, MYO7A, ZNF285, GABARAPL1, HLA-DOA, KCNAB2,
ZNF732, RPS17, PEX26, GGNBP2, CREM, UBE3C, GUCY1A1, PIBF1, BNIPL, CTXN1, MIGA2, TLN1, ZNF286B, STRADB, POFUT3, SLC2A9, ZFYVE26, AVPI1, CACHD1, MTRES1, ACAA2, GIPC1, HYCC1, DNAL1, CSAD,
TBX15, DCUN1D2, PYGM, LRRC74B, AGFG1, DENR, TTC7A, TRIM36, NLE1, DRC11L, STARD8, ZNF792, DPYSL3, ARMC8, AP1S3, RGS12, COMT, EIF2A, GOT2, CSDE1, FBXW5, MARCHF5, YES1, NDUFC2, ATXN2,
CCS, IER3IP1, KCNE3, PWWP2B, HNRNPH1, ACHE, ZNF506, SPCS1, BYSL, STMND1, SNX27, COG1, LRCH4, SCGB3A2, POLR3E, PPP2R2A, LHFPL5, HM13, CYP7B1, TBK1, MAP6, GINS3, NCAPG2, ZDHHC18, PLEKHG1,
MAPKAPK5, BARD1, ELOA2, MVD, CIRSR, ULK3, SCN1A, NAB1, GDE1, SCCPDH, FBXW7, ADGRF1, IPMK, YY1AP1, TMEM176A, CNIH1, DLL3, PSMG3, DECR1, NFIL3, ARMC3, EFCAB12, PMAIP1, CCL24, CFAP20DC,
TRGV2, BORCS5, FILIP1L, NUDT4B, PSTK, WBP1L, THOC2, DDAH2, DCAF4, VARS1, GGA1, NFKBIE, SLC25A53, PLXNA4, C1R, RPN2, WDR13, MTR, ZNF695, RPP25, TCF4, SLC7A9, MYL11, SMIM10, BCL2L12,
PRSS46P, ZNF593, ZNF519, IMMP1L, ZNF311, COL4A5, NAGK, PRR35, ADCYAP1R1, ECI1, CFAP53, CRYBA2, HK1, ITPRIPL1, CT83, ABCC4, COL9A1, MST1R, KLHL6, FOS, EFCAB6, SCAMP3, KAT6B, SLC25A37, DDAH1,
AHCTF1, PI4KA, RGS17, SLC35A3, ZBTB7A, PDPR, FSD1L, BOK, TXN2, PAX8, MMP1, MYOM2, GALE, SMIM1, NHERF2, PLEKHG4, MRPS24, POLR3C, TELO2, DAG1, OSR2, RTL8C, TMEM14A, CAPN7, SGCZ,
RNF7, SNX3, RPS10-NUDT3, ATG4B, MTCP1, USP5, COPG2, LYPLA1, CHLSN, TYW5, RIC3, TRAJ20, MEA1, G0S2, WNT2B, ZNF608, ZNF705A, TAS2R1, INPP5J, LRFN5, HLA-DPA1, PLA1A, CLDN18, TCF24, MUC1,
SLC2A2, FRMD8, TRIM9, FANCI, APPL1, HTATIP2, C9orf43, CHST2, AGO4, SELL, GLI3, ENKUR, MAPK8IP2, NOL4L, MCM3, SRPX, ZNF396, DCTD, ADAP1, CPNE5, DCHS2, NDUFAF1, TMEM147, NOTCH2, SLC16A6,
AKAP6, CTNNA2, USP10, SPIN1, MEX3D, C11orf68, RFC5, MYL12B, GLG1, RMDN1, RIOK2, LIG3, SLC9A9, ALDH4A1, RNF150, NGRN, DOCK9, RBM4B, YARS2, H2BC4, EXOC1, DHRSX, PIP5K1A, PHF14, HTR2A,
GPANK1, S1PR5, ZNF253, TMEM183A, GATM, UMODL1, NDUFAF4, GSTZ1, TMEM71, PCDHGA12, ORMDL3, SRSF5, SPATC1, ZNF462, C12orf57, ZMYM6, SLC35B3, UBALD1, SPATA7, IRAK1BP1, NAALADL1, FSD1, CCL2, SLC25A14, UBE2W,
FHL2, RGS5, MRPS9, JRKL, UNC45A, ARHGAP40, MYH14, MED29, FAM120A2P, SLC40A1, CCDC7, SH3RF1, MEIKIN, EXTL2, SUPT20H, STK17B, DVL2, SLC38A6, ST3GAL6, ZCCHC12, CDCA3, DCHS1, ISM2, AKNAD1, NDUFB3,
MRPL39, SPEG, DNPEP, UBQLN1, TUBB4B, PAXBP1, LEPROTL1, DBP, MACF1, RGL1, EVA1A, PAQR8, PASK, TMEM201, MDC1, ART4, ZDHHC1, LNP1, RWDD1, CSE1L, BTN3A2, BEND3, TENT5C, COPZ1, TMOD3,
PTPN2, TLE5, DLEU1, TSHZ3, TFE3, ELMOD1, USP33, MDGA2, JADE3, UPB1, KHDRBS1, TINAGL1, HAT1, NFIB, APLP2, BOLL, HDHD3, SIGLEC6, TERF2IP, RTCA, SAYSD1, ERGIC3, EFNA3, BLACE, TPMT,
CPSF4, AP1M2, SLC30A3, ZNF420, ZHX2, LCORL, CXorf58, HEY1, PPP1R21, RUSC2, MEX3B, DIAPH3, TNRC18, CACNB1, BLVRA, NOAZFP, FSTL5, HYI, PADI1, ESRRB, ZNF276, ABHD14B, TMEM39A, EIF6, PSMD5,
TSPAN7, TAF10, BIN3, MGAT3, CCNE1, DUSP18, TSPAN14, PRKCD, MAPT, KIRREL1, YPEL4, MDK, SIN3A, RNF139, KRTAP10-4, CYP19A1, SNX32, CDK11B, PCYT2, MAPK1IP1L, IFT70B, GRAMD2A, NDUFA10, HDDC3, PDCD2,
RND3, RSL24D1, RUNDC3A, RNF34, POC1B-GALNT4, MYL5, CFAP91, TMEM125, PGD, MAPKAPK2, CAMKV, C12orf56, INTS12, SPATA18, KCNN4, PSMA5, GBA1, POLR3GL, DTX3L, CXXC5, MAGI1, BMPR1A, JAML, SACK1A, FADS1,
GET3, IPO9, CISD2, TMT1B, USP14, LAMTOR1, C2CD4B, ECEL1, LCN8, NMNAT3, TMEM218, RANBP6, ZNF551, TCF3, MT1F, EGFL7, RPS3, HELLS, TMEM204, WBP2, PTPMT1, PUSL1, FRS2, ETV4, COL4A6,
SUPT7L, HIGD2B, AGO3, ZNF101, RAB11FIP3, CRMP1, ZMYND8, DHX32, HERC3, MSC, TAF5L, MRPL40, C1orf54, CIBAR2, FHDC1, SMARCC1, RPS4Y1, GLI1, VGLL2, EMC6, LYST, RASGRF1, LGALS7, RMDN3, NEK3,
CEP95, WDR70, ZC3H12C, RSPH4A, IL13RA1, DLL1, PDGFA, HNRNPA3, PDRG1, SYPL2, PFDN5, LYPD1, ANTKMT, TIGD3, ATRIP, JKAMP, STIMATE, CNDP2, BICD1, MTMR2, AGAP2, CEP170, SH3PXD2A, HCAR2, RNF187,
STRN, GGT6, SULT6B1, IL18, STXBP4, NEK4, BCAS2, RHBDL2, KLHL32, NFASC, PCED1B, LIG1, BRPF3, NEIL1, ATG16L2, ADCY9, MCAT, SHROOM3, MSGN1, S100A12, POC1B, SCN3B, ZNF581, KIAA0040, BTBD1,
ZNF524, GNPAT, TLR6, MCC, CHIC2, LCP1, SORT1, FAM20B, DELEC1, MED31, SLC66A2, TMEM50B, GPR160, MBIP, NPFFR1, PCDH10, POGLUT2, GNAQ, GSN, THOC5, OAZ2, ZBTB45, SLC16A9, CBLN3, TCEANC,
ERO1B, ERFL, MLXIPL, SYT7, ABHD15, AMN1, CEP120, POU2F2, ELAVL2, RMI1, SPAG8, PRSS16, ZNF880, ZNF7, TTLL9, TRPM2, VAV1, MLYCD, AKR1B15, CCDC107, AXIN2, CLOCK, AGR3, CCDC68, RALGAPA2,
EPHX2, NUP58, ST6GAL1, PRPH, TSNAX-DISC1, HLA-DMA, PPP1R10, OTUD7B, COPS5, METTL9, TNFAIP8, NF2, WWTR1, ASB1, DESI1, NEUROG1, BSG, QNG1, INO80, CPNE8, SAPCD2, FHOD1, DLAT, FAM169A, WDR91,
SDHAF3, SNAP25, HUNK, ADPRHL1, PLPPR2, SEMA6D, AVPR1B, FAM53C, DNM1, VNN3P, TLCD2, RNLS, F11R, PER3, GPR19, FZR1, HOXC4, WDR81, LEPROT, SLC25A43, MEIG1, LY6G6E, SEPTIN3, ZMIZ2, SEMA4A,
CIDEB, TMEM102, AP3B2, GRIK4, B3GNT4, INO80B-WBP1, KIF17, CORO1C, TUBA4B, TRPS1, ETFBKMT, MAP3K3, LHPP, UFSP2, TEX261, SLC12A4, CIPC, TERB2, ZNF331, IL17REL, ZPBP2, TMOD4, TRMT10B, PTGES, NUBPL,
KDM3A, KRT5, ZNF605, GCNT1, DTNA, QDPR, UNC50, JMJD6, WDR4, TMEM243, ZBED8L, RETNLB, NEIL3, PCNX4, FGF13, ACSM2B, FGF2, NOTCH1, ATOSA, GALNT9, PRPF19, NUDT11, GSTCD, SPINT4, CAB39,
MADCAM1, MASTL, PAM, COA5, TSEN15, SLC22A3, NADSYN1, TAF13, FFAR4, FBXO45, RTCB, DYDC2, WAPL, STK40, MAN1B1, CD109, PRELID3A, C2CD4D, SHF, RNF222, STUB1, FDPS, ZNF205, FBLN5, CXCL8,
GLYCTK, ANKRD36, ZNF260, OSGEPL1, COQ9, TBCD, RSKR, NR3C2, RTEL1, CENPK, PMP22, SYPL1, TBCA, FBXO46, NUDT18, SLC2A1, ISY1, USP27X, RSPO1, UQCRFS1, SERPINE1, CEP68, TNFRSF9, IKZF1, ZBTB8B,
MTO1, RASGRP2, SMARCA2, GINS2, UGT8, MRPL11, PLD4, PLIN4, WASHC4, PPA2, SKP2, HLCS, HLX, ASCC1, NSD1, NHLRC2, MED21, FOXO1, LYAR, PSME3, MED17, KRABD3, ATP1A2, C8orf34, CFAP44,
TPGS1, CRYBG1, ZNF502, SEMA5A, MT1G, KLHL17, PLCB4, MAGOH, FSAF1, BCL3, ZNF112, ERCC8, SIM2, OR4D1, TLNRD1, SEC31A, LZTS1, ETV5, VAT1L, ATXN7L2, FIRRM, BATF, CEP128, ZNF527, HIBADH,
HSD11B2, THBD, MAMLD1, WSCD1, PRMT1, KARS1, AMIGO1, TIAM2, SHISA2, FAM3A, ACAP3, LECT2, UCK1, HEXIM1, SETD5, RRAS2, LOXL3, PGGT1B, BBS2, ZNF684, POLR1G, TMEM205, EIF4E, PIR, CHEK2,
NPAS3, COQ7, WNT7B, WARS1, SSTR5, GPR85, TTC39C, MYO9A, KIRREL2, ZNF483, CADPS, ZNF319, OTUD6B, MBTD1, KAT2B, CEP350, ZCCHC2, SRC, DZIP1L, M6PR, DNMBP, CCM2, SPI1, CCDC124, TGIF2,
PCSK7, SLC6A4, BAG2, ARF5, IRS2, RAB24, YLPM1, TXNL4B, TRNP1, PGM3, KIAA1217, SNRK, PALB2, AIMP1, ATP8B3, NFYB, PLPBP, ST6GAL2, FYB1, TUBGCP5, CPZ, MRPL41, MCOLN3, RPA1, DAAM1,
PYM1, GPR135, DACT2, SPO11, ZEB2, FRMPD1, CHRM2, SLMAP, NAA38, JPT1, SPR, UNG, SLC4A1, DENND11, CLEC1A, GCSH, NCAPH2, RBIS, MCRIP2, EPHA2, CCP110, PLEKHO2, KCTD20, RGS4, RPL15,
BTN2A2, SNRPD3, PRKG2, GBP5, ADO, OXSR1, PPP1R12C, ZFP2, CLP1, PROCA1, GDAP2, CIB2, FOXB2, GIN1, PPP1R16B, CREBL2, ANKRD35, RGS7BP, ZNHIT1, GRIN1, AMIGO2, HTR3E, HOXD12, POLM, HRH1,
DDX27, C3orf38, ZNF256, ONECUT2, ARL13B, ITGB1BP1, EIF3M, SERP1, SULF2, GABBR1, WIF1, DMRTC2, TOX4, MSMP, SAMM50, KCNK15, FTCDNL1, LCA5L, MORF4L2, PUDP, ASB10, NUP153, GLA, SUMF2, CLTRN,
KDM5C, SLC49A4, FAHD2B, PAK4, ST3GAL3, KMT2E, ZNF136, SRD5A3, CARD8, ZBTB1, SEC61G, ZNF385C, USP6NL, AIRIM, DHRS11, CAMLG, MED6, PNMA8A, NOB1, RAG2, SPMIP8, HSPA1B, IQUB, WBP1, PDPN,
NUCB2, ABCA7, HJV, SHB, MAST3, TAC1, KCTD8, LRBA, PACSIN2, PLEKHS1, TAB3, MRPL19, KCNH6, SYT10, FKBP1B, H2AC7, RBM38, ATP2A3, UBE2Q1, TRBV4-2, LRRTM1, TCF19, GSK3B, CLCN3, CSRP2,
GINS1, XRCC2, CLDN2, ORC3, RPS6KA1, NDUFA12, FOXO6, MARK2, DUS3L, SF3A1, PSMD14, DMAC2, HTR3D, NOL4, COX18, TEFM, POLR1H, RCAN1, RAD52, CDK7, PDIK1L, PMPCA, SLC18B1, MAP3K2, PTCH1,
FLOT2, SLC25A24, C2CD4A, INHA, GNS, CA4, TPBG, RPL37, DBF4, TMEM131, USP1, BRICD5, GAD2, RPS28, BORCS8, RIOK1, CHCHD3, PPIL1, C15orf61, LPGAT1, BNIP1, HDAC8, FAM135A, NR1D2, TTPA,
RAD50, PDZD2, EFL1, LCMT1, CTNND1, NBL1, EEA1, CAP2, PKIG, DXO, ACKR2, DDRGK1, SOX5, NTAN1, GPR63, HAPSTR1, NDEL1, PADI2, CENPU, ARPC2, GJA4, GFUS, TMED1, WNT5B, ZBBX,
FKBP11, LINC02898, SLC16A1, CDK5RAP2, PANK3, KCNMB4, INSL6, COG2, DTD2, CDIN1, LACTB, CEP131, TMEM69, ATP2C2, ARHGAP31, NDUFA9, MAN2C1, RAB5A, RPA3, EDF1, YEATS4, ZNF473, S100A8, DCTN3, SLC33A2,
SPRY2, RALGPS1, CELF5, ATG4D, CEP20, ALKAL2, ZNF23, RASSF1, UGGT1, ATRNL1, ASNS, CTSF, AAR2, ARL2, CFAP119, GNAI1, CLYBL, MFHAS1, ARK2N, ACTA1, PSMD1, DDX60L, PRDM4, WDR5, WNT10A,
SNX1, SDSL, GBX1, NSUN7, TSPYL1, AMDHD1, OLIG1, TRMT6, DSCAM, GGCT, ZNF430, KCNJ10, MTA1, PUS10, BMPR1B, CHEK1, ANKRD44, TMEM266, GLP2R, OSBPL9, TM4SF19, MYO9B, SPPL2B, SLC15A2, SARDH,
RRP8, PDE5A, APCDD1L, FOXL1, CDO1, TMEM271, ZNF518A, BTNL9, CKAP4, SPTSSA, PTN, CCDC136, NOP2, GPX7, SEPTIN2, FGF19, SHD, ARID1B, PTTG1, CTNNA1, TOP1MT, DMAP1, MICALL2, GDF15, ZNF629,
SNIP1, RIDA, KMT5C, KCNMB3, CLDN25, PPP1R37, DLX3, RXRA, CDKL1, NT5C3A, NAGPA, SPDYC, EXOC4, ALKBH5, TMEM50A, SARM1, GARS1, PRUNE1, SLC25A19, HMGN1, HEYL, IGF2R, CCT2, CLEC3A, STRAP,
ADGRB3, HCFC1, ZNF417, EFHB, RSPRY1, EXOC6B, DOCK11, PINX1, ZNF749, ZNF860, MARCOL, RBAK-RBAKDN, LRGUK, SLC22A11, DMC1, SENP8, ACACB, ZNF84, ERBB2, CCDC184, PDCD10, CLEC4G, DRC10, HTR6, FOXS1,
POMK, RABL3, GFOD2, DZIP3, CRHR1, PATZ1, LGMN, AFG1L, PDE3A, CFL1, FMOD, PTP4A1, SUPV3L1, DOK5, NUAK2, ABCA10, ZNF230, RPF2, ENOSF1, ATF7IP, DNAJC8, LZTR1, MAGIX, CSTB, EIF2B4,
CENPX, AP5S1, HSPB2-C11orf52, NINL, NETO2, RAPGEFL1, HDAC2, MYH9, SPC24, CCDC192, ZNF574, MTARC2, DLK1, MPZL1, COMMD6, PRKD3, CTBP2, FBL, KASH5, GPM6B, SND1, NOLC1, XAB2, ANKRD2, NXN,
MED20, HDLBP, THSD7A, VAT1, OR8G1, DDX5, ZDBF2, CTTNBP2, MPDZ, IFNAR2, DCUN1D1, ZNF557, EHBP1L1, PDXK, MCAM, RPL19, EIF4E3, MRPL32, NR2F1, CEP43, SEPTIN9, PHLPP2, CLDN8, NOCT, SNF8,
SLC17A6, DBR1, CHD1L, TFPT, PTGR3, SCN2B, RPS16, TEX11, CD58, MZT2B, BET1L, CRIPTO, SERGEF, FGGY, TXNL4A, PDGFB, SNX19, CYP46A1, BTBD9, PARS2, FRG1, KCTD5, DNAJC5, ATAD3A, ATP6V1E2,
TMC7, TWF1, ZFP69B, SPINDOC, IGLV1-36, KANSL2, KLF5, EPPK1, CHL1, MEI1, TAF1C, BBS4, ERC2, ATF6B, PRX, NCDN, PRDX6, GREM1, APOLD1, ACTMAP, TMC1, NDP, CFLAR, OPHN1, CBX2,
IL11RA, CBX7, KANK3, FMO5, DCP1B, GNAI2, DNAH10, HPS1, CHD7, SHLD3, KCNIP3, DAAM2, DIO2, AMPH, BRWD1, SCML2, PKP1, MAP1LC3A, TM4SF1, RHOBTB1, OGFOD3, DAGLB, PIGZ, CYP2R1, SEMA7A,
IDH3A, EPHA3, CNN1, NBAS, NDFIP1, ELAC2, C8orf76, DNAJC5G, DSCR4, TEAD2, COPS6, NEK5, GRIA4, TKT, CUX2, NTRK2, SMPDL3A, NDUFA2, GPR21, SUCO, RCHY1, SMARCAL1, PRICKLE3, STK32C, SLC37A3,
CCDC18, UBE2G2, ZNF783, MPLKIP, NEUROG2, RINL, MRPL3, C1QTNF2, STK39, RFK, AQR, PAFAH2, GARIN4, CORO1B, DLST, OSTC, ANKS1B, COMMD2, NPHS1, TCF12, PTPRH, ASCC2, NBPF19, C19orf67, OTP,
AP2B1, ZNF354B, COX5A, MKKS, CAPN2, ANKRD36C, RFNG, RBBP9, DKKL1, RPS27, ARHGEF16, RPS6KA4, MS4A6A, KIF18B, NAV1, ABTB1, ZNF444, CYP2C18, PPP1R8, TOP6BL, TMEM245, U2SURP, TAT, CSNK2A2, KIAA0930,
GMPR2, NUMB, HSH2D, CKLF, ZMYND11, WBP4, DDX50, BLCAP, UQCRQ, CD99L2, SNCB, SLC25A3, ATP5MC2, NUP214, ROM1, CDH8, PIK3R1, ADCYAP1, MXD4, CDC25B, PTPRT, GDF5, C2CD2, EPS8L3, LMX1A,
ACADVL, SMIM8, SLC30A9, STH, KLHL13, PRRX2, PSMD8, MTA3, NRP1, TMX1, ANO3, FCER1G, PLPP3, OR4B1, GRINA, CANX, MTIF2, AZIN1, ISM1, MOSPD1, KRTAP3-1, VPS33A, DKK3, LEFTY1, DHRS4,
RPL18, CDKN1A, NPY1R, C18orf21, LAMA4, AKAP8, MIF, SKA1, KDM6B, ANKRD55, ENOX1, ZNF555, CIROZ, MIEF2, KIF26A, TENM2, EBF1, MED12L, GALNS, AQP8, KRTAP4-6, SMURF2, VILL, TUBGCP3, OIP5,
PRSS27, CCDC8, ISOC2, NRG3, ZNF467, BIVM-ERCC5, DNAJC17, RUBCNL, RAB39A, CTCFL, MAL2, ARPC5L, C5orf58, TSLIG3B, OR2H1, PDP1, NADK2, SREBF2, TRAPPC6A, DNAJC5B, AAAS, TMEM98, MKI67, PPP4C, STAG1,
FBXO39, F2RL1, ISL2, SLC25A18, LAMC3, PHLDB3, AXIN1, TIMP3, PACSIN3, RLN3, PBRM1, CNTNAP2, TIPARP, MMP17, POLA1, EIF1AX, PCGF6, FAM222A, CNOT7, BRSK2, SLC25A40, BCAR3, POLQ, SYNCRIP, TESMIN,
MGAT1, U2AF2, GNG11, NRXN3, SPESP1, GPX3, HMBS, TSSK3, NUP210L, ZNF433, EPHA7, EDAR, ZMAT1, MYBL2, DNTTIP1, PCDH12, RAP1B, SRPX2, RNF152, CST3, EMX2, CHODL, SFTPB, INPP4B, CCNA2,
TMA16, CMTM3, MRTFA, DCAF16, SGSM1, PCOLCE2, MGAM2, SNX25, CENPF, MTHFD2, ITPKA, TG, LRRC42, TTC21A, LRRC43, ICE2, RAB5C, TRIM40, OCRL, SMARCE1, SLCO5A1, APBA3, LATS1, AVPR1A, RGS22,
POLR2B, SMPD3, TTF1, SMO, ANGPTL2, PRPS1, RBBP8, MUC20, PARD6G, KLHL27, TNNT2, TMEM156, SMARCA5, TARS1, NECTIN3, PCGF2, PDGFRB, ADCY10, TAF12, DIPK2A, IKBKB, NSFL1C, SCYL1, SLC44A1, CAV1,
WDR45, TIMP1, LIMK1, POMC, ARHGAP24, SCGB2A1, CCAR2, CALR3, ZFX, TMEM97, TMEM114, PTGER3, MTOR, AGPAT1, SPART, PSMB2, TMBIM6, OTUD6A, DUSP23, VWDE, ZNF227, CSGALNACT2, ADAMTS4, RFC3, CHCHD7,
GGN, SLC1A4, PRR18, CTSH, AFAP1L1, RDX, KDM8, SPRTN, RASGEF1C, C19orf84, RASSF7, MIA2, PTPN18, SOX8, GATD1, HPRT1, EIF4G2, RAE1, NTSR2, TASOR, ZNF507, UEVLD, RBM19, CDKN2C, WFDC9,
RHOB, BABAM2, NHERF1, FAM186A, ATP6AP1, TCN2, SLIRP, TRIM59, NME9, TBX10, STK31, SLC6A12, CENPA, RBM28, TPRN, TAF11, AGO2, MRPS16, WDR64, BCKDHB, ATF7IP2, SNX6, POLR2E, KCNA3, SPRR2A,
COPG1, DPPA5, ITGAV, BCL6B, ZNF671, KLK5, APOL4, TMEM217, SYNC, DSE, EEF1A2, STXBP2, ZNF529, PAPOLA, MCCD1, STXBP5L, DAP, BRAP, TADA3, MYO10, FBXO40, ARMC1, SACM1L, TMEM129, PRDM14,
ATP1B3, CCDC194, GMNC, PSMC1, HMGA1, BRD1, ARF6, SLC1A1, PDLIM7, SRBD1, OR8A1, ATP11B, C6orf163, GLS, IGHV1-58, SERINC5, HS2ST1, ESCO2, ZNF572, MRTO4, ETNK2, ZBTB48, OSMR, HSPA1A, IRF1,
ZNF181, AKAP1, YTHDC1, HOXD9, MRPL22, CD180, RAB2B, RGS9BP, HHIPL2, NAF1, TUBGCP6, CCDC50, RBP5, SF3B1, IARS1, PLEKHN1, ANKRD42, GADD45GIP1, FOXF1, PNPLA7, PTPRN2, SLC31A2, RGL2, SOX17, TRANK1,
PNO1, REXO2, MOAP1, OGDH, CDC37, TET2, GTPBP10, TIPIN, CSTF2, ATF6, OTUD4, POU3F3, PIK3AP1, PLOD2, SLC25A22, C6orf89, DLGAP5, DLL4, FURIN, CDYL, FANCD2, ORAI1, PLXND1, HMX2, BAHD1,
TMED5, GCKR, TMEM74, TRPM6, MBTPS1, BAD, AFAP1, GP1BB, SLAMF7, CTDSP1, MAST2, TRIM68, TPD52, BID, SEMA4B, PIWIL2, UNC5A, SIAH2, CNTN2, UROS, GSTO2, PROM1, HOXB9, ULK2, NOX5,
NKAIN4, FICD, NUDCD1, RWDD2B, PCDH15, ZNF569, NLRP14, CHRNA5, NQO2, AMPD3, SELENOP, HYDIN, ATOH7, DPM1, ANO2, KLF6, DEPDC1, CALN1, TMEM200C, TBXT, WRAP53, CDKN2AIP, SLC46A3, FAM110A, RNASEL,
CCDC150, NKAP, ABHD2, ARHGAP4, CARD10, TEX2, MLIP, NAPSA, KIF19, LYRM4, STAG3, UCP3, LSM11, LCE3A, B4GALNT4, GULP1, PAX6, ULBP2, MYLK4, RPL36A-HNRNPH2, ZNF566, OXLD1, SUSD3, CRHR2, CEP112,
CTTNBP2NL, RNF145, IQCB1, PRCC, NR1D1, PLIN3, RALB, C2orf72, CCDC24, SRP19, NAPA, ACO1, ABCD4, H3C1, MFNG, MYCBPAP, PDPK1, CCDC171, FAM86B1, TBATA, PLEKHH3, JAM2, OTOG, PRRT4, UPK3A,
C2orf42, PLCL2, ZNF341, GPD2, TMEM91, MPZ, PDE7A, DGKG, MBD6, SNX18, ILKAP, ITGA4, HBA1, PSMG1, SERTAD4, TMEM67, DOLK, C6orf52, POMGNT1, CCND3, KRT3, USF1, EIF1, GOLGA8B, FNBP1,
PGM2, ADGRL3, GPNMB, ZNF443, MCTP1, NPTX1, PCLAF, MAP3K8, MST1, NPIPB2, PPT2, S100A13, GAK, ZNF800, H2BC12, ELOA, TRBV6-5, KLHDC1, NEUROD4, ANP32E, IQSEC1, HERC4, DNAJC19, STARD5, SLC12A8
